Organism: Homo sapiens
Source: DisGeNET, all sources
Class: Disease or Syndrome

Score 0.3 or more (98):
SLC26A4, PCDH15, USH1G, MSRB3, GSDME, DNMT1, TJP2, GJB2, GJB3, MYO7A, TECTA, WFS1, GJB6, USH2A, OTOF, EYA4, CDH23, TMPRSS3, PRPS1, TMC1, ACTG1, USH1C, TRIOBP, WHRN, MYO15A,
LRTOMT, POU3F4, SIX1, MARVELD2, ILDR1, PJVK, COL4A5, FGFR3, FOXC1, MYO3A, CHD7, SALL4, ADGRV1, TMIE, GRXCR1, ARSB, BTD, COCH, DSPP, EYA1, FANCA, FANCC, FANCG, FGF3, PITX2,
SLC33A1, CLDN14, SLC29A3, PNPT1, GIPC3, TPRN, APOE, CLRN1, SMPX, GRHL2, COL11A2, ESRRB, CIB2, LOXHD1, SLC26A5, CRYM, TIMM8A, DIAPH1, LMX1A, RDX, OTOA, SH3PXD2B, ATP6V1B1, BCL2L1, CDK8,
ERCC6, FOXI1, HSD17B4, MN1, MYO1A, NTF3, SERPINB6, RPGR, RPS6KA3, SOD1, STAT1, TLR4, BSND, CACNA2D2, STAG2, ABHD12, ABHD5, TRAPPC4, DIABLO, CCDC50, SLC17A8, MIR96, CISD2

Score 0.1 to 0.3 (505):
BDNF, UCP2, IL10, UCP3, PDE5A, ARC, KCNQ4, POU4F3, STRC, ELMOD3, SLC26A2, TBC1D24, ESPN, LHFPL5, OTOGL, CEACAM16, COL2A1, COL4A4, EDN1, GJB1, GUSB, KCNE1, LMNA, MANBA, MPZ,
MT-ATP6, PAX3, PMP22, SOX10, TFAP2A, CDC14A, IQGAP2, CABP2, RMND1, GJB4, OTOG, ACVR1, AHSG, AK2, AKT1, ABCD1, ALOX12B, SLC25A4, APC, ARSL, ASPA, BBS1, BBS2, BBS4, BCS1L,
BRCA1, BRAF, BRCA2, BTK, BUB1, BUB1B, CACNA1D, RUNX2, CDC6, CHD4, CKMT1B, AP1S1, CLCN7, COL1A1, COL1A2, COL4A3, COL4A6, COL7A1, COL10A1, COX7B, COX15, CREBBP, CRX, CTNNB1, DDX3X,
DDX11, DHCR7, DKC1, ATN1, DVL1, DVL3, ECHS1, EDN3, EDNRB, EP300, ERCC2, ERCC3, ERCC4, ERCC5, FANCD2, FANCE, ACSL4, FANCB, FANCF, FDXR, GPC4, FGFR1, FGFR2, FOXG1, FLNA,
FMR1, FXN, FSHR, NR5A1, FUCA1, KDSR, FZD2, GAA, GALC, GALNS, GBA1, GCH1, GCK, GJA1, GPC3, GLB1, GLI3, GNAI3, GNAS, GNS, GSN, GUCY2D, HARS1, HBB, HCCS,
HEXA, HIVEP1, HNF4A, HNRNPK, HSPD1, TNC, IDS, IDUA, IFRD1, IMPDH1, INS, PDX1, ITGB6, KARS1, KCNC3, KCNJ11, KCNJ13, KCNQ1, KIF5A, KIT, KRAS, LETM1, LHX1, LIG4, LMNB1,
LMX1B, LRP4, LRP5, SMAD4, MAF, MECP2, MEOX1, MGP, MITF, MT-ATP8, MTHFD1, MT-TL1, MYCN, MYD88, MYH3, NAGA, NAGLU, NDUFA2, COXFA4, NDUFA9, NDUFA10, NDUFB8, NDUFS1, NDUFS2, NDUFS3,
NDUFV1, NDUFS4, NDUFS8, NDUFV2, NFIX, NOTCH2, NPHP1, ROR2, OAT, TNFRSF11B, ORC1, ORC4, PARN, PAX2, PCYT1A, PDE1C, PDE4D, PDE9A, PDHA1, PEPD, PEX1, PEX6, PEX13, ATP8B1, PHEX,
PIGA, PIK3C2A, PIK3CA, PLAGL1, PLCB4, POLG, POLR2F, CTSA, PPP1CB, PRKAR1A, MASP1, PTEN, PTH1R, RAD51, RAD51C, DPF2, RET, REV3L, RPE65, RPL11, SALL1, SC5D, SDHA, SDHB, SDHC,
SDHD, SGSH, SNAI2, SMARCA4, SMARCB1, SMARCC2, SMARCE1, SON, SOX2, SOX4, SOX9, SOX11, SRP72, SRY, STAT3, CDKL5, STXBP1, ABCC8, SURF1, TAF1, TBX1, TBX15, HNF1B, TCF12, TERC,
TERT, TFAP2B, TGFB1, TGM1, THRB, TK2, TTR, TULP1, TWIST1, UBE2A, KDM6A, NSD2, NELFA, WNT5A, XRCC2, ZIC1, ALMS1, SHOC2, KMT2D, MKKS, USP9X, RBM10, NAA10, ARID1A, TRRAP,
CDC45, PLA2G6, OFD1, CNTNAP1, TNFSF11, TP63, TNFRSF11A, PEX11B, AP1S2, KYNU, PLOD3, SMC3, AIFM1, BUB3, BMP15, LRAT, TRIP13, NRXN1, COG1, RECQL4, ITM2B, CHST3, PIGL, TBX4, GABBR2,
GDF3, IQCB1, CEP57, SEMA3E, IFT140, PIEZO1, TELO2, FIG4, AMMECR1, MED12, SCO2, ABCB6, PQBP1, CERT1, BCAP31, COQ7, SF3B4, ZMPSTE24, STUB1, TCIRG1, NDRG1, MAD2L2, SEC23B, NOP56, COLEC10,
POMT1, STAMBP, EBP, YME1L1, RAI1, SDCCAG8, IFT27, PRDM5, POLR3A, POLG2, EXOSC8, PUF60, NTNG1, MORC2, DHX30, P2RX2, TRIM32, POGZ, PLXND1, CRB1, SPIDR, KAT6B, CDK20, WBP2, LEMD3,
ORC6, KCNE5, AIPL1, RAB3GAP2, ANAPC15, NDUFAF3, SIN3A, DNAH1, CNTNAP2, ZBTB20, ABCA12, IFT172, TINF2, INTU, BBS9, PGAP2, PCLO, NDUFAF4, UBE2T, ANKRD11, SNX10, PSMC3IP, PYCR2, RRM2B, TBX22,
SOST, TPRKB, GMNN, WDPCP, NDUFA13, TRAPPC12, TACO1, WAC, DACT1, MBTPS2, LIPT1, OTUD6B, RTEL1, NDUFB11, LZTFL1, UGT1A1, BCOR, NSUN2, MKS1, BPNT2, PHIP, FANCL, WRAP53, MSTO1, DARS2,
RFWD3, BBS7, FANCI, NOP10, FOXRED1, PIGV, NHP2, VAC14, MCTP2, SPATA7, VPS11, NDUFA12, KLHL7, TWNK, MRPS22, COQ8A, HYMAI, RPGRIP1, NUP107, ARID1B, FANCM, GBA2, ALOXE3, PIEZO2, SLC39A8,
NXN, EPS8L2, NMNAT1, PORCN, COLEC11, NDUFAF5, CCDC28B, SLC52A2, CARS2, SH3TC2, USB1, TBL1XR1, PALB2, NARS2, BBS10, EHMT1, L2HGDH, DCAF17, CTC1, CEP290, SLC19A3, CDT1, BRIP1, ARL6, ANTXR1,
RNF135, PHF6, SLX4, ZNF469, PIGO, LMNB2, PPP1R15B, USP45, SHANK3, CREB3L1, RFT1, NDUFAF2, COG7, BBIP1, G6PC3, DTD1, CHST14, SMIM12, NLRP3, GPRASP2, NUS1, TWIST2, TTC8, MTFMT, BBS5,
VPS37A, NDUFAF6, HGSNAT, B3GLCT, RDH12, BEAN1, SIX5, CFAP418, BBS12, LCA5, ASXL1, ARID2, FLCN, CERS3, RNASEH1, NALCN, SUMF1, PNPLA1, SLC26A4-AS1, RD3, ZFP57, NIPAL4, NDUFS7, PTPRQ, PCARE,
GDF6, C10orf105, ALG11, PET100, KLLN

Score below 0.1, mostly text-mined (137):
NR4A2 MYO6 MYH9 OPA1 KCNJ10 MT-CO1 MYH6 NT5E MYH14 NAT2 ADA ADCY1 ATP2B2 CRP ACE GATA3 GRM7 GSTM1 IGF1 MTHFR UCN S1PR2 CD226 TRS-AGA2-3 ACTB
ADCYAP1 ALB BIRC5 ARL2 BAK1 BCL2 CALCA CAPG CD5L CD40LG CD69 CKB COL9A3 COL11A1 CYP2A6 DFNX3 LMX1A DFNA16 DMD SLC26A3 EPO ETS1 F11 FABP2 FCGR1A
FOXO3 FLI1 FLNC GATA2 GSTM3 GSTP1 GSTT1 HOXA1 IDH2 IL1B KLKB1 LRP2 LY6E MET ATXN3 MSX1 MTAP MT-ND4 MTR MT-TS1 NEFL PAX9 SERPINA1 PLOD1 PLS1
PRKCG PTGDS RASA1 ROM1 ACSM3 ATXN2 SCD SKP1 SLC6A11 SLC6A13 SKP1P1 TGFA TGFB3 TPO UCP1 UROD BEST1 CD164 ADIPOQ FHL5 BAG3 SNAP91 PDLIM5 GIPC1 EHD1
SIRT1 BACE1 DFNA24 MTO1 EHF HPGDS REM1 EHD4 EHD3 EHD2 TSPEAR THG1L FKBP14 POMGNT1 ANKH TRPV4 MCPH1 PDZD7 DFNA18 SLC25A21 SERHL DFNB33 PTCRA DFNA47 SLC26A11
RSPO1 SH2D6 DFNA49 DFNB38 GJC3 CHCHD10 MIR34A DFNB45 DFNB47 DFNB55 DFNB71 ERICD

Disease: hearing impairment
UMLS: C1384666
